# Brachydactyly, Type E

Organism: Homo sapiens
Source: Rat Genome Database disease ontology annotations
Evidence codes: EXP inferred from experiment; IAGP association of genotype and phenotype

Genes annotated directly (4):
- GNAS (GNAS complex locus): IAGP from ClinVar PMID:25741868
- HDAC4 (histone deacetylase 4): EXP from CTD PMID:24715439
- HOXD13 (homeobox D13): IAGP from ClinVar; IAGP from ClinVar PMID:12649808; IAGP PMID:22233338
- RAD51 (RAD51 recombinase): IAGP from ClinVar PMID:25741868

Further genes annotated to more specific terms (2):
PTH1R, PTHLH

Identifier: DOID:9006432
Synonyms: BDE
Parent terms: is a brachydactyly
Child terms with annotated genes: brachydactyly type E1 (2); brachydactyly type E2 (1)
